Organism: Dictyostelium discoideum
Source: Gene Ontology annotations
Aspect: biological process
Evidence codes: IC inferred by curator; IDA direct assay; IEA electronic annotation; IEP expression pattern; IGI genetic interaction; IMP mutant phenotype; NAS non-traceable author statement; TAS traceable author statement

Genes annotated directly (65):
- acaA (adenylate cyclase): acts upstream of or within, IGI with rdeA PMID:9582274
- acbA (acyl-CoA binding protein): involved in, IMP PMID:15897458
- acgA (adenylate cyclase): involved in, IDA (part of DDANAT:0000086) PMID:17267449
- amdA (AMP deaminase): acts upstream of or within, IMP PMID:11784104
- amtA (ammonium transporter): involved in, IMP PMID:16835443
- aprA (PhoPQ-activated pathogenicity-related protein): acts upstream of or within, IMP PMID:16176950
- atg1 (ULK family protein kinase): acts upstream of or within, IMP PMID:14736886
- atg5 (autophagy protein 5): acts upstream of or within, IMP PMID:12626495
- atg6A (autophagy protein 6): acts upstream of or within, IMP PMID:14736886
- atg7 (E1-like enzyme family protein): acts upstream of or within, IMP PMID:12626495
- atg8 (autophagy protein 8): acts upstream of or within, IMP PMID:14736886
- cdk5 (CDK family protein kinase): acts upstream of or within, IMP PMID:12074548
- chcA (clathrin heavy chain): acts upstream of or within, IMP PMID:9053320
- cnrN (C2 tensin-type domain-containing protein): acts upstream of or within, IMP PMID:23555023
- cotA (spore coat protein sp96): involved in, IGI with cotB, cotC PMID:7813801; IMP PMID:7813801; IEA
- cotB (spore coat protein SP70): involved in, IGI with cotA, cotC PMID:7813801; IMP PMID:7813801; IEA
- cotC (spore coat protein SP60): acts upstream of or within, IGI with cotA, cotB PMID:7813801; IMP PMID:7813801 | involved in, IEA
- cotD (spore coat protein SP75): acts upstream of or within, IEP PMID:8404532 | involved in, IEA
- cotE (spore coat protein): acts upstream of or within, IMP PMID:17416892 | involved in, IEA
- crlA (G-protein-coupled receptor family protein): acts upstream of or within, IMP PMID:21602484
- CRTF (transcription factor): acts upstream of or within, IMP PMID:11493573
- cudA (hypothetical protein): involved in, IMP PMID:9226443
- D7 (hypothetical protein): acts upstream of or within, IDA (part of cellular response to cAMP) PMID:7988791
- dagA (PH domain-containing protein): acts upstream of or within, TAS PMID:15473840
- DDB_G0268168 (hypothetical protein): involved in, IMP (part of sorocarp sorus development) PMID:24669662
- DDB_G0276395 (Arf GTPase activating protein): acts upstream of or within, IGI with DDB_G0279649 PMID:20062541
- DDB_G0279649 (Arf GTPase activating protein): acts upstream of or within, IGI with DDB_G0276395 PMID:20062541
- DDB_G0287769 (hypothetical protein): acts upstream of or within, IMP PMID:23536703
- dhkA (HisK family protein kinase): acts upstream of or within, IMP PMID:12796307; IMP PMID:8670894
- dimA (hypothetical protein): acts upstream of or within, IMP PMID:15470429
- dmtA (O-methyltransferase family 2 protein): acts upstream of or within, IMP PMID:11163223
- dnmA (DNA -methyltransferase): acts upstream of or within, IMP PMID:16400165
- dokA (histidine kinase): acts upstream of or within, IMP PMID:8670893
- epnA (hypothetical protein): acts upstream of or within, IMP PMID:18827012
- fbxA (F-box-containing protein): acts upstream of or within, IMP PMID:12796307
- gcsA (gamma glutamylcysteine synthetase): acts upstream of or within, IMP PMID:15993406
- gpaD (G-protein subunit alpha 4): acts upstream of or within, NAS PMID:1730409
- grlA (G-protein-coupled receptor family 3 protein 1): acts upstream of or within, IMP PMID:17950724
- grlJ (G-protein-coupled receptor family 3 protein 9): acts upstream of or within, IMP PMID:17501984
- gskA (GSK family protein kinase): acts upstream of or within, IMP PMID:10571182 | involved in, IMP PMID:15342480
- iptA (hypothetical protein): involved in, IDA PMID:18216168
- midA (DUF185 family protein): acts upstream of or within, IMP PMID:16507593
- noxA (flavocytochrome b large subunit): acts upstream of or within, IMP PMID:15950752
- noxB (flavocytochrome b large subunit): acts upstream of or within, IMP PMID:15950752
- noxC (flavocytochrome b large subunit): acts upstream of or within, IMP PMID:15950752
- pkaC (PKA family protein kinase): acts upstream of or within, IMP PMID:14680693
- pkaR (protein kinase A regulatory subunit): acts upstream of or within, IMP PMID:14695060
- ppk1 (poly P kinase): acts upstream of or within, IMP PMID:15701689
- pslA (hypothetical protein): acts upstream of or within, IMP PMID:9636072
- pspB (prespore protein): acts upstream of or within, IMP PMID:10564654 | involved in, IEA
- pspD (spore coat protein SP87): involved in, IEP (part of cellular response to cAMP) PMID:8174786; IEA
- psvA (prespore vesicle protein): acts upstream of or within, IC PMID:9692967 | involved in, IEA
- pyk4 (CZAK family protein kinase): involved in, IMP PMID:21205787
- rbrA (C3HC4-type zinc finger-containing protein): acts upstream of or within, IMP PMID:17031003
- rdeA (Hpt domain-containing protein): involved in, IGI with acaA PMID:9582274
- regA (cAMP phosphodiesterase): acts upstream of or within, IMP PMID:12796307
- rgaA (IQGAP-related protein): acts upstream of or within, IMP PMID:9056774
- sglA (S1P lyase): involved in, IMP PMID:11566853
- splA (CZAK family protein kinase): acts upstream of or within, IMP PMID:8898241
- srfA (MADS-box transcription factor): acts upstream of or within, IMP PMID:14706699; IMP PMID:9729488
- srsA (starvation responsive small protein): involved in, IMP PMID:18673382
- trap1 (heat shock protein Hsp90 family protein): acts upstream of or within, IMP PMID:15652354
- triA (BTB/POZ domain-containing protein): acts upstream of or within, IMP PMID:17177856
- yelA (initiation factor eIF-4 gamma middle domain-containing protein): acts upstream of or within, IMP PMID:9254905
- zakA (CZAK family protein kinase): involved in, IMP PMID:10571182

Genes annotated directly: involved in, IEA (5):
colB, DDB_G0279541, DDB_G0283555, DDB_G0289517, sigD

Further genes annotated to more specific terms (4):
hipA pgtB pgtC dcsA

GO term: sporulation resulting in formation of a cellular spore
The process in which a relatively unspecialized cell acquires the specialized features of a cellular spore, a cell form that can be used for dissemination, for survival of adverse conditions because of its heat and desiccation resistance, and/or for reproduction.
Identifier: GO:0030435
Synonyms: cellular spore formation by sporulation; spore biosynthesis; spore differentiation; spore formation
Parent terms: is a sporulation; is a anatomical structure formation involved in morphogenesis
Child terms with annotated genes: spore wall biogenesis (10)
